# stress-induced premature senescence (GO:0090400)

Organism: Mus musculus
Source: miEAA, GO Annotations indirect mature

microRNAs (20):
mmu-miR-106b-5p, mmu-miR-17-5p, mmu-miR-217-5p, mmu-miR-9-5p, mmu-miR-195a-5p, mmu-miR-141-3p, mmu-miR-324-3p, mmu-miR-200a-3p, mmu-miR-22-3p, mmu-miR-146b-5p, mmu-miR-204-5p, mmu-miR-199a-5p, mmu-miR-7b-5p, mmu-miR-138-5p, mmu-miR-124-3p, mmu-miR-29b-3p, mmu-miR-34a-5p, mmu-miR-200b-3p, mmu-miR-200c-3p, mmu-miR-20a-5p
